Organism: Homo sapiens
Source: Rat Genome Database disease ontology annotations
Evidence codes: IAGP association of genotype and phenotype

Genes annotated directly (1):
- CAV3 (caveolin 3): IAGP from OMIM; IAGP from ClinVar PMID:15564037

Disease: distal myopathy Tateyama type
A distal myopathy that has material basis in heterozygous mutation in the caveolin-3 gene (CAV3) on chromosome 3p25.
Identifier: DOID:0111191
Synonyms: distal muscular dystrophy Tateyama type; MPDT
Parent terms: is a autosomal dominant disease; is a distal myopathy; is a congenital structural myopathy
